Ferroptosis drivers, FerrDb: gene and evidence
Organism: Homo sapiens
Each line gives the evidence, then the gene.

These results showed that overexpressed TUG1 could enhance ferroptosis induced by DHA in glioma cells [TUG1 inhibits MAZ, MAZ promotes FTH1, FTH1 inhibits Ferroptosis; validated; PMID 36164395] -> TUG1
Mitochondrial outer membrane protein FUNDC2 promotes ferroptosis and contributes to doxorubicin-induced cardiomyopathy [FUNDC2 inhibits SLC25A11, SLC25A11 promotes GPX4, GPX4 inhibits Ferroptosis; validated; PMID 36037337] -> FUNDC2
Our studies show that pharmacological inhibition of LysOX with β-aminopropionitrile (BAPN) significantly blocks seizure-induced ferroptosis and thereby alleviates neuronal damage, while the BAPN-associated cardiotoxicity and neurotoxicity could further be reduced through encapsulation with bioresponsive amorphous calcium carbonate-based nanocarriers [LOX promotes ERK, ERK promotes Alox5, Alox5 promotes Ferroptosis; validated; PMID 36176900] -> LOX
We found that lncRNA HEPFAL can promote ferroptosis by reducing the expression of solute carrier family 7 member 11 (SLC7A11) and increasing the levels of lipid reactive oxygen species (ROS) and iron (two surrogate markers of ferroptosis) [HEPFAL inhibits SLC7A11, SLC7A11 inhibits Ferroptosis; validated; PMID 36008384] -> HEPFAL
Nr2f2 Overexpression Aggravates Ferroptosis and Mitochondrial Dysfunction by Regulating the PGC-1 α Signaling in Diabetes-Induced Heart Failure Mice [NR2F2 inhibits PGC-1α, PGC-1α inhibits Ferroptosis; validated; PMID 36081650] -> NR2F2
These results demonstrate that CA increases the sensitivity of liver cancer cells to ferroptosis by upregulating HERPUD1, while HERPUD1 reduces the ubiquitination of MDM2 to reduce the content of GSS, thereby inhibiting GSH synthesis and promoting ferroptosis [HERPUD1 promotes MDM2, MDM2 promotes Ferroptosis; validated; PMID 36038536] -> HERPUD1
Depletion of IRE1 or JNK reduces ferroptosis in mice after I/R and HK-2 cells after H/R [ERN1 promotes JNK, JNK promotes Ferroptosis; validated; PMID 36091771] IRE1α overexpression significantly decreased GCLC mRNA expression and increased erastin-induced ferroptosis [ERN1 promotes Ferroptosis; validated; PMID 38750057] -> ERN1
LIP overexpression in zebrafish larvae causes edema by triggering ferroptosis [LIP promotes ACSL4 , ACSL4  promotes Ferroptosis, LIP promotes TFRC, TFRC promotes Ferroptosis; validated; PMID 35978430] -> LIP
In summary, these findings suggest a pro-ferroptotic function of G9a that can be counteracted by pharmacological inhibition with UNC0642 [EHMT2 promotes Ferroptosis; validated; PMID 35930635] -> EHMT2
ROS produced by AOC1 further triggers ferroptosis [AOC1 promotes Ferroptosis; validated; PMID 35922412] -> AOC1
The results showed that knocking down SOX15 will significantly decrease the AOC1 expression in mRNA and protein, which demonstrated that SOX15 could transcriptionally promote the expression of AOC1 (Supplementary Fig. 6a, b) [SOX15 promotes AOC1, AOC1 promotes Ferroptosis; deduced; PMID 35922412] -> SOX15
Inhibition of PKR may improve cerebral injury after SAH by inhibiting ferroptosis, and RNA sequencing staged its mechanism of action may be related to the stress response [EIF2AK2 promotes Ferroptosis; deduced; PMID 35894766] -> EIF2AK2
Through single-cell RNA sequence, genetic approaches, and mass spectrometry, we demonstrate that STING promotes sepsis-induced multiple organ injury by inducing macrophage ferroptosis in a cGAS- and interferon-independent manner [STING promotes NCOA4, NCOA4 promotes Ferroptosis; validated; PMID 35902564] -> STING
TRPM7 channel inhibition attenuates rheumatoid arthritis articular chondrocyte ferroptosis by suppression of the PKCα-NOX4 axis [TRPM7 promotes (PKCα/NOX4), (PKCα/NOX4) promotes Ferroptosis; validated; PMID 35917680] Moreover, TRPM7 knockdown significantly suppressed cell apoptosis, ER stress, and ferroptosis [TRPM7 promotes ACSL4, ACSL4 promotes Ferroptosis, TRPM7 inhibits GPX4, GPX4 inhibits Ferroptosis, TRPM7 inhibits FTH1, FTH1 inhibits Ferroptosis; validated; PMID 37264258] -> TRPM7
NRF2 high expression promotes ferroptosis sensitivity through MRP1 regulation [NFE2L2 promotes (ABCC1/MRP1), (ABCC1/MRP1) promotes Ferroptosis; validated; PMID 35803910] -> NFE2L2
STAT3 signaling promotes cardiac injury by upregulating NCOA4-mediated ferritinophagy and ferroptosis in high-fat-diet fed mice [STAT3 promotes NCOA4, NCOA4 inhibits FTH1, FTH1 inhibits Ferroptosis; validated; PMID 36940731] Phosphorylation Activation of STAT3 Promotes LPS-Induced Ferroptosis in BEAS-2B Cells [STAT3 promotes Ferroptosis; validated; PMID 38236387] -> STAT3
CXCL10 sensitizes neurons to ferroptosis in vitro [CXCL10 promotes STAT3, STAT3 inhibits SLC7A11, SLC7A11 inhibits Ferroptosis; validated; PMID 36610561] -> CXCL10
These data collectively suggest that SMURF2 facilitates ferroptosis mainly through catalyzing GSTP1 ubiquitination at K121/191/55, leading to promoted GSTP1 protein degradation [SMURF2 inhibits GSTP1, GSTP1 inhibits Ferroptosis; validated; PMID 38016474] -> SMURF2
HDAC3 knockout resists the GPX4 suppression, renal ferroptosis and fibrosis in AKI-CKD mice [HDAC3 inhibits GPX4, GPX4 inhibits Ferroptosis; validated; PMID 37890360] -> HDAC3
The present study demonstrated that APOL3 promotes ferroptosis and immunotherapy in colorectal cancer cells [APOL3 inhibits LDHA, LDHA inhibits Ferroptosis; validated; PMID 36923931] -> APOL3
YTHDC1 knockdown promoted the lung tumor progression and upregulated FSP1 protein level that resulted in ferroptosis resistance of lung cancer cells. Silencing FSP1 abrogated YTHDC1 knockdown-induced proliferation increase and ferroptosis resistance [YTHDC1 inhibits FSP1, FSP1 inhibits Ferroptosis; validated; PMID 37903990] -> YTHDC1
Hyperoxidized PRDX3 stimulates ferroptosis by inhibiting cystine uptake [PRDX3 promotes Ferroptosis; validated; PMID 37863053] -> PRDX3
Knockdown of Asl Decreases Fumarate and Desensitizes Cells to Erastin-Induced Ferroptosis [ASL promotes Ferroptosis; validated; PMID 37834044] -> ASL
Taken together, our findings revealed that FTO promotes ferroptosis through ACSL3 and GPX4 regulation [FTO inhibits ACSL3, ACSL3 promotes GPX4, GPX4 inhibits Ferroptosis; validated; PMID 38003537] -> FTO
The above results showed that restoring the expression of miR-149-5p in cells could significantly enhance the ferroptosis induced by erastin [MIR149 inhibits MKL-1, MKL-1 promotes (system Xc-), (system Xc-) inhibits Ferroptosis; validated; PMID 37781038] -> MIR149
